# ERF::FIGLA

Organism: Homo sapiens
Source: Harmonizome dataset JASPAR Predicted Human Transcription Factor Targets 2025
Set type: transcription factor
Association: target gene-transcription factor associations predicted using known transcription factor binding site motifs
Measurement: association by computational motif search

Genes (2500):
KRTAP4-4 H4C15 KRTAP4-12 KRTAP4-6 KRTAP4-5 KRTAP4-3 KRTAP4-2 KRTAP2-2 KRTAP4-11 PLCXD1 KRTAP4-8 H2BC4 KRTAP2-3 H3C7 SRMS PPAN-P2RY11 FAM236C LINC02893 KRTAP5-2 KRTAP1-5 TMEFF2 SLC38A1 SLC25A30 ETF1 KRTAP1-1
TRIM6-TRIM34 ARFRP1 GTPBP6 MRI1 KRTAP4-1 KRTAP1-3 KRTAP5-7 SEC14L3 ERLN TRAPPC10 COLEC12 PEDS1 POLK LEPROT VPS26C CHMP4B TMEM52 USP9Y FAM25G NPPC H2AC11 KIAA2013 SCO2 NPIPA2 DUT-AS1
NECTIN4 LCE3A ZNF70 CTU2 EIF4G3 NFE2L2 TNNI3 LMNB2 POTEB3 RORA SLC9A7 THOC3 KLF14 PAEP TCERG1L SAE1 USP48 ZC3H4 DEAF1 OBSCN EIF3G KRTAP11-1 FKBP1A STK4 RAB20
SGSH ANKRD44 EOLA2 PPM1F PLXNA3 TMED7-TICAM2 EXOSC4 VDR NLGN1 BLM SLC38A5 NDUFC1 KCP ALG1L2 FA2H SLURP1 DMAP1 CHLSN SERF2 GTF2IRD2B CCDC69 TMEM256 MRPL30 LRRC34 SDE2
XAGE1A TBC1D3G MFNG TIPE1 CYP26A1 GOLPH3 CCZ1B ANKRD18A SPPL2A ZDHHC14 TSPEAR LHFPL3 ANGPTL8 RNF166 ATL3 PIP4K2A MPP3 SACK1G GDNF INPP5F MPZ AGPS PCDHGA5 PDZRN3 MMP28
KRTAP1-4 ALDH9A1 CAPN10 MRPL41 POTEG MTMR9 SCGB1C2 TAF11L7 GSC FOXQ1 APRT EEF1D PSME1 MXRA8 PRR18 PROB1 CFAP298 CFAP298-TCP10L SLC6A12 NUP50 DHX58 LMBR1 PNMA6E TFAP4 ZNF672
PNLDC1 KLHL18 EPB41L2 RELA SORCS3 KLK1 FARP1 BEX2 CLSPN NTSR1 KIF1C CDH4 TACR3 SCYGR3 ZMAT3 CARD9 HHEX CEP170B FXYD2 N4BP2 H1-6 WDR5B BCLAF3 COBL ESPNL
GGACT NOTCH4 DPF3 SAPCD2 RCAN1 TPSG1 CDK3 COASY MEPCE ATP11A SIGLEC11 GBGT1 SH3RF1 SPMIP5 KBTBD12 H3C13 LINC02762 ACD CHDH ACP2 HS3ST6 ACHE RHPN1 GOLGA8G KRT5
EIF4E1B SNCB KRT16 STPG3 GOLGA6L6 CAMK2A PROC PRR22 ELOF1 MCRIP1 TTLL10 BTBD6 SLC45A4 MRM1 SCRIB GNAQ PIK3R3 DSC3 FOSL1 ELL3 AKR7A3 CHRND GET1 FAM131C LIMK2
HJURP ADGRA1 YWHAQ CYFIP1 BACE2 EOGT DUSP5 MIF4GD IPO4 ENOPH1 ICA1L SEPSECS OBSL1 ATP7A PGK1 PPP2R3B SOX3 PPBP PRPH2 SCGB3A1 FBXL17 HSP90B1 KRTAP9-4 SLC12A8 PLK2
SAMD12 ZDHHC4 INO80E OPRK1 LVRN LTN1 ABR ANPEP CALCR AGGF1 UBL4A SPTLC2 PDSS1 MYBPC2 DCTN5 PALB2 SIRT7 MPG DGKE TBC1D3I EGR1 CCDC27 PEX10 SDF4 MYO1D
BUB1B-PAK6 PCDHA4 SPAG17 CORIN CACNA1G KRTAP5-11 ITM2C IWS1 TRPC4AP BIN1 H2BK1 DLX2 ITGA7 LSM14A CD164L2 GOLGA2 NADK2 UNC13D HERC4 PRCD CHST8 NMI CRLF2 COPS6 SHOX
GOLGA8K REEP2 AGAP1 CELSR2 LBHD1 SLC25A10 LRFN1 SERPINA9 MTRF1L APOBEC3G TBC1D2B SH2D7 SULT2B1 IP6K2 MAGEC2 RBM12B INKA2 PADI1 FAM47E-STBD1 LZIC NMNAT1 EPPK1 POLR1D GRK6 DHH
RNF32 ANAPC2 OPN1MW3 LILRA6 GC REEP4 PRR33 TVP23C-CDRT4 TMEM185B SLC9A3 AHNAK2 H2AB2 TAMALIN MBOAT7 TP53RK PPY PLPBP DDHD1 WRAP53 MAPRE3 IFRD2 APOBEC3F TNFRSF11A LGALS9C NR5A1
KCNK7 RYK MMAB ENTHD1 POLN HAUS3 FILIP1 RIMBP2 MED12 CCNE2 GPRIN1 KRT32 HIRIP3 CDR2L PKP3 FAM20A ZFP41 PDLIM7 USP25 UXT KRT75 SCML4 BOLA2B TRIM67 CT45A8
LYNX1 LYNX1-SLURP2 PRR29 TP53BP2 USP39 COL6A2 DPEP2 CYP4F11 FMR1NB ATPAF1 SLC39A13-AS1 ELOA2 YDJC EIF4EBP3 WASHC1 HCAR2 FRMD3 PIGW MTCH2 CCDC112 RABGGTA ZFYVE27 KLHDC4 GRTP1 KCNK17
SFT2D3 COMMD7 OR6B2 TRPV4 MRGPRD CLUL1 SLC49A3 GINS1 ECT2 ZNF552 GCH1 AP1S3 PRSS58 SCYGR6 ZNF670 OBP2A RETREG3 CDYL2 ATP6V1H GSK3B NOL12 DTD1 SLC35E3 MMRN2 CMTM4
MROH5 CABP4 FAM178B DPYSL5 ACYP1 KCNE5 DGCR6L GPX1 KLHL31 MIS12 RNF145 GPR37L1 SPATA2 GNB3 SLFN11 CFAP47 FZD9 MRPL36 SLC30A1 EPHA1 TSPAN31 RETSAT SP7 PRR20E YPEL4
TIMM13 DEUP1 KAZN STMN1 TRIM2 BCDIN3D CHRNB2 CALML5 ZCWPW1 FOXRED2 SLC25A31 CD63 LCE3D CGB1 TMEM88 TMEM182 SLC67A2 TXN2 FAM237A SCAPER ENOX1 MAPK8IP3 INTS1 DDX56 ETS2
NINJ2 CMC1 NACAD LGALS7B ATG3 CAMSAP3 POLR1B DCAF12 ZMYND15 MRPL33 PLXNB1 FSCN2 OSBPL7 RFX6 GOLGA6L1 GOLGA6L24 GOLGA6L26 MRPS23 NAA25 MEGF9 RORB C2CD4D ZNF560 GPD1 SND1
EZR SDR9C7 PRKCSH PDE1C IL11RA RNF186 RNF14 RPS2 RBM26 CHST1 CCDC30 ADAMTS1 ZNF574 EIF2A ABCC3 PCNX2 STON1-GTF2A1L CHORDC1 NSUN7 DOC2B ATG16L2 ACER1 ISM1 SYT13 LRRC45
FCN1 APEX2 MNX1 FNDC10 HINFP FAXC SLC26A6 NDST3 SCNN1G TM4SF19 MCRIP2 SAP25 GMFB ALK EMC4 IGFALS SH2B1 SH2D3C CSTB FAM76A MEOX1 DAAM2-AS1 POLRMT CCDC187 PDS5A
SLC6A14 F5 FCN2 MINDY4 HBQ1 WNT10A TBC1D2 EFNA5 CRELD2 SCML2 CCKBR TSTD1 CETP CAMK2N2 CALHM1 SLC25A2 UBTD2 POLD4 ZGRF1 FN3K UNC13A EMILIN3 SBF1 ABCG5 VWA1
ISG15 CSNK2A3 HNRNPDL BCL2L12 LILRA5 CTAG1A TEKTL1 LENG8 YJEFN3 TEPSIN NPRL2 PRLR CMTM1 TSPAN32 L1TD1 CSAG2 PSG4 SERINC4 CDKN2B SRSF2 AK3 IHH VARS1 ERG28 ZNF507
GJB2 ZBTB3 PCID2 NOTUM CIBAR2 ZBTB34 TTC13 RO60 EIF3A ADCY4 TMEM229B ZIC1 ST6GALNAC6 PLA2G4D FOXD3 APMAP FGF1 CYP4V2 HOOK3 CCDC149 FZD5 ZNF154 ZNF557 SPATC1L MOGAT1
BCAR3 PRDM6 UCHL5 ANGPTL6 PIM2 KRT31 A3GALT2 WDR89 GNG14 PEX11A WDR93 LRFN4 KYAT1 ZWINT RAB38 LMF1 ACTN1 CRYL1 FBLN7 NPLOC4 RNF103-CHMP3 SHC2 OSR2 CCDC28B STAT5B
RIMKLA MORN1 EPHA6 ACAP1 ZBP1 AK8 HEATR5B GPATCH11 FNDC3A EFNB2 GZMB ZFP37 VMO1 PEX5L PDF CCDC9B CFAP251 DSE CDRT15L2 DEGS2 KRTAP9-9 FAM162A TRIP6 BORA MZT1
MAGEC1 ANXA2R ZNF260 MUC5AC C1D OR4A47 DUS2 SGPP2 BLOC1S4 PPP6C TTBK1 PCDH10 FBXO32 PLEKHA6 UBE2K H2BC18 AJM1 CEACAM5 NPIPA3 APOL2 DNAJC9 H2AC19 KMT2B ANXA3 TIMM50
GTF3C2 SKAP1 COLQ LRRIQ4 LIN9 GOLGA8R GOLGA8O EIF3D PSPC1 KCNC1 FOXF1 CCDC154 STPG2 DSEL CPZ STK24 ANXA5 TMEM61 CYP4A11 NUP62 THBS1 SFTPA2 NPY4R2 PRR14 CDC25B
CENPB NCOA1 COMTD1 MRPL9 CFAP97 SLC35E1 KCTD13 PIRT THBD MTMR12 RPL22 ABLIM2 SMIM29 GJC3 MLXIPL HEXA DTX1 EPRS1 NR1I3 KRTAP10-11 KIF19 PRH1 HSPA14 MSANTD7 ALOX12
SRPX PHKA2 PPHLN1 YAF2 PER3 B4GALT4 CXCL16 CDCP1 RHOD GPM6B KBTBD11 CDK17 HCFC1 CKAP2L ARSJ APOBEC3D SMIM44 SLC16A5 G3BP1 SLC18A3 RNF111 LRRC10B ACTL7B WDR35 ZNF414
KTI12 NUP98 PGAP2 REPS1 ZNF142 MAFK EPHX1 NCOA3 SLC52A3 PSIP1 DUSP13B ZNF367 BCL7B UBE2Z CCDC86 R3HDM2 PKDCC PYDC1 TMEM271 KCTD7 RTN1 GLS2 LZTS1 IER3 SERGEF
CEACAM18 REP15 LENEP ATP8B4 DNAJC5G WFDC2 AP1S2 PEPD USP36 ADAMTS8 GAB3 TBC1D9B ZNF138 CUEDC1 DNER NCAPG SLIT3 HS3ST3B1 LY6L GALP UQCRFS1 MRPS34 LTB KCTD17 SPATA9
STOM SAXO2 EFL1 FXR2 RHBDD1 FAM120AOS METAP1 ATP13A4 SPATA17 NAA20 RGL2 KLF4 TPST2 DGKZ RIMBP3C RIMBP3 TMEM250 TRPC4 SLC75A1 MKKS CEP19 FAM174C FBLIM1 MPST SIRPD
NUDT7 PSMD8 HDGFL1 SLC43A1 MINAR1 ARL11 MTCL2 MSANTD1 CALY ZNF600 ATP13A1 AMPD3 LRBA ADORA2B MXD3 DACH1 MRGPRF POTEC MCIDAS PRG2 PGF XYLT2 MAMSTR RPLP0 NFAM1
SEMA3D IVNS1ABP GRAMD1C CYP11B2 SSBP4 SMOX PKDREJ CEBPG HOXD8 PXDNL SPESP1 BCKDHA CROCC2 FBLL1 SETD3 RGS9BP FXYD6-FXYD2 KATNB1 GLT8D2 HCFC2 CIMIP2B FAM90A26 ANKRD37 RNF122 ANOS1
TNRC6A CEP192 CCNK NEURL2 CXCL1 TM4SF20 RAB31 SSTR4 PTPRF USF2 CNNM1 LMBRD2 NGFR NBPF1 LHX9 MC2R CT45A10 RNASE7 GFI1B CENPVL1 SLC6A8 ANKRD50 SLC71A1 VCY CREM
CUL2 CACNA1H CCL17 PRICKLE1 ANXA7 PAFAH1B2 TNFRSF4 ACOT7 METTL24 NIBAN2 SETBP1 TPBGL LY6H STK39 AK9 UNKL MYO7A RRP15 SLC16A11 CNIH3 NR4A3 KIF9 NR0B1 KAT5 SCGB1D1
RNF6 FHOD1 MFAP1 RPS29 DMRTC1 OR9A4 CARS1 KLHL20 LRR1 ABCB6 TMEM185A TMEM82 TIMM10 TMED8 SPMAP1 HLF P2RX1 DLGAP3 RASGEF1A ZNF607 SYTL1 MOB3B TPK1 SCYGR1 GPR87
KRTAP10-3 MT1G TMEM238L ASMT YBX3 TPSB2 NKAIN4 ARFGAP1 FLII WBP2 PLA2G15 ASB1 NUDCD3 MAGEH1 SQSTM1 OTUD1 BNIP2 AURKB LRRC58 DNAH2 ARHGEF4 TMEM175 FHAD1 NID1 FCSK
PTGES2 FAM228A AK7 GMIP AEN TTLL9 DUSP15 GALNT6 ABHD12 ATP6V0C NRSN2 ENY2 GLI4 ANKRD2 IRF9 UQCC4 MGAT5B ATP5ME ZNF101 ACBD3 TMPRSS4 TRMT10A MTTP CHI3L2 DHX15
BFSP2 POLG2 GJB1 EXOC4 CHTF18 SMC3 SLC25A34 IGF2R ZDHHC23 TMEM210 DPH6 LONP1 KLHL34 TLR6 EGFL7 DNAAF3 TTC9C HNRNPUL2 SERPINA2 COQ8B RANGAP1 NCAM2 LIPT2-AS1 PGAP1 PIGM
KLHL26 ITGA5 WARS2 VPS72 BICC1 CNKSR3 NTN3 H2BW1 GEMIN8 TTC23L ACTL6B UBL5 PINX1 ACKR2 HIGD1A NPC1L1 CNTN3 ITGB2 DOK5 KCTD10 UBE3B GNPDA1 KRT80 ZC4H2 PADI2
CMTM2 DOCK11 PIK3R2 MLH3 PRKAA1 NUP43 STARD4 ARHGAP22 PSRC1 HSPA12A MISP ALLC SPDEF MACC1 CLPB KCNIP3 NPL ATP2B4 STAT3 MNMIP1 AIRE CLCNKB CTSF EIF4A1 HELZ
PTCH2 HERPUD1 KRT34 PIP5K1C SIGIRR MAP6D1 ZNF688 MINDY3 CYB5D2 IFNW1 GNAI2 MAGEA2B SLC6A3 MYL3 PTPDC1 COX7A1 OPLAH TMEM273 NINJ1 ADRA1A SRRD HPS4 SORT1 GPR132 HMG20B
TIMM21 OVOL1 GAL3ST3 GMEB1 SLC19A2 ADIRF CIMIP3 GABBR2 TMEM120B ANKRD34B SEPTIN8 MTCL3 S100A4 S100A3 KLRG2 CYB5R1 GRM5 CYP1A1 MTA1 KCNH3 GAB4 TBC1D4 UEVLD MISFA AFDN
TFB2M CNST TUBGCP6 MARCHF6 CIMAP1B MAP3K12 SNX10 HDHD2 JAZF1 CCR3 TYROBP ATP6V1C2 XRCC4 TMEM167A GNB1L GMCL1 PPP4R3A RGS8 PBXIP1 GALNT18 HYAL2 SLC25A35 ABTB3 RCC2 EIF2B5
HTR2C YPEL5 FAM53A ZNF324 TPM3 NSD2 MATN3 FLOT2 HSFX1 EIF3I RBPJ ANKRD13A GOLGA3 CPTP INTS11 ATP9B GOLGA6L10 HSD11B1L NDUFA7 MYCBP2 SETD9 TMEM221 XKR5 HSP90AA1 KHDRBS1
RNF11 POLGARF H2AC6 LCE3B TIMM17B TMED10 TCF21 PSMG4 CA9 OCA2 MRPS16 FATE1 RER1 EEF1AKMT4-ECE2 IMP4 VMA22 COX6C PRR23A TWF1 MEMO1 NLRP3 TK1 AFMID LETM1 CYB561D2
UBR5 MRPL58 RGS6 SEMG1 CLCN7 PROM2 LNPK TRIT1 IFFO2 ZNF212 SLC25A32 PGAM5 TRIM11 CFAP157 FOXP2 VWA7 CDK4 AGPAT2 MTRFR NPY2R RMI2 BLVRA CKMT2 DHX34 UCN2
PTCD1 ATP5MF ATP5MF-PTCD1 APOO GALC OR1F1 GDI2 SPG7 ANKRD11 OR51G2 KIAA1614 F13A1 ARMC3 MYH7 HNF1A DOCK6 LRRC47 TMEM171 TMEM25 ARHGAP23 SLC24A4 GUCA1ANB-GUCA1A POU2AF1 ACAP3 NHERF1
NAT9 SLC38A12 RPL7A MED22 QARS1 MCTP1 CRISPLD2 ACADSB IKZF5 GANC LOC100288966 FUT6 IGSF9B HDAC10 GTPBP2 MAD2L1BP TINCR SHISA7 RNASEH2A ZNF45 GJB7 NPDC1 COX19 THAP1 RAB12
RGS16 XRCC2 CHRM4 SRSF7 ZSCAN29 SF3A3 ZNF544 CILP FAM120C MAP3K14 PDZD7 PTP4A2 ATP13A2 TSPAN16 OGG1 EXOSC6 PXDN MAN2B2 MEIS3 ZNF678 MAD2L2 EPB41 CCND2 TMPRSS12 GALR3
ZNF83 TYW1B LILRB5 NOL4L CAMSAP2 FASTKD4 FAM9C NUDT1 MRM2 WBP4 FADD DERL1 PPP6R2 EMC10 BUB1B AGXT SERTAD1 INO80B PPP1CA EZHIP KCNH6 COL20A1 HTR5A PMEPA1 PTPRS
ALKBH2 FOXD4L6 GARIN5B SPATA4 SYCP2 FAM217B LCN10 PTPRZ1 TH OR52K1 CENPX FHIP2A SETD2 INSYN2A ERFE ACAD9 PRB2 DUSP28 KRT9 MITD1 AKR7L S100A2 TEX261 HCRT FAM236B
TRIM25 ENO2 PKMYT1 METTL4 NDC80 CHRDL2 ZNF709 ATN1 PNPLA7 DDRGK1 ZNF232 CCN2 FBXL7 NDUFS6 APOBEC4 CPSF1 MARCHF5 NPC2 ALDH18A1 NUBP2 PARD6A MANSC4 RPL22L1 SMIM10L2B SNRPB
LDHD SLC22A23 CHI3L1 CREB3L3 SYT5 MCFD2 RTL5 SGO1 DEF8 HMGN4 RBM47 ZNF184 KRT20 LSM14B ETV4 RFC4 THSD7B ZBTB48 CPSF6 ANO10 PNMA8B SEMA4D DNAJB9 THAP5 PNPLA8
CEP164 PSG6 NWD2 MYO1E SOX11 TIMM23 TIMM23B COL18A1 SMAP1 C1QTNF5 PROSER3 HSPB6 SCRN1 KRT17 HS3ST3A1 POU4F3 PRXL2B SORD FJX1 GPR108 TRIP10 BAIAP2L1 CFP NBPF26 MAP3K4-AS1
MDGA1 HS3ST1 B3GAT3 FAM120A RPS17 DNAH7 BLOC1S1 PRKCZ AKR1B10 PSMB8 UBTD1 NAGPA TAS1R3 POU4F1 KDM6B STARD3 ZBTB46 OR7G1 AANAT PRTFDC1 MAGEA1 NCALD ZFP62 MON2 RSPH6A
NUDT11 LTO1 CCL5 ANKRD35 PEX39 MUC5B NSUN3 DHFR2 VGLL2 FTH1 SNX4 RARA AKAP8L DERL2 NUDT14 SAMD3 UQCR11 TMEM200A PPP2R5E NTNG2 PITPNM1 PDGFRL TMED4 AVL9 GHSR
UNC93A SCARA5 MIX23 STAU2 SLC37A2 OTOS UNC93B1 CYP26B1 BCAR1 FOXB1 TTC29 CLPS TWF2 NPIPA8 MRPL10 LRRC46 RPL30 BLVRB CACNA1E ERVFRD-1 GPCPD1 BTNL2 CACNG5 HTRA3 SLC25A36
REPIN1 DENND3 SLC41A2 PRKD2 TLNRD1 FARS2 RPRML SLC27A1 UCMA ASB16 DSG1 QRFPR PLEKHN1 MCF2L2 MPC1 UQCC2 OR6C75 SYNPR MTUS2 HEATR9 RCCD1 PTGER1 ABCC8 ZAR1 AOC3
ARFGEF3 METTL6 EML4 NBPF10 SF3B5 USP51 RAB3A VDAC1 TTC9 RGPD1 CLN6 RERE USP37 SUN3 PXMP2 NRAS TMEM35B OTULIN TSPYL5 ARHGAP31 IFNL1 CPNE7 CSF2RA LSR FAM78B
KLHL10 ATP6V1E1 ZIC5 TMEM267 SCARF1 KIF2A DHX40 EPS15 PXMP4 PRSS57 PABPN1 ADAMTS18 ATAD3B HAND1 ANKRD36 HSPB2 CNRIP1 ERO1B RNF213 CDK9 POC1A FGF20 TIAM1 GEMIN5 SAMD4A
MARS1 PLK5 ZC3H15 COQ10A METTL22 PEMT TCEAL8 EPSTI1 CYP4F2 RBM48 BNIP3L TMEM38A NDUFAF8 TBCB GPS1 FABP6 KRTAP29-1 CXCL5 ROCK1 MUC1 CHD7 GSTT2B HMGA2 NRIP3 CETN1
IKZF1 C3 SEMA3E RAB6D SEPTIN3 YPEL3 UBE2O MUCL3 TMEM100 MAGEA4 IL17RA ADSS1 IFIT2 ZBTB2 CEBPE AGO1 GPR152 HOXB8 PITPNB ALDH3B1 DACT2 CALCA OR1D5 HELZ2 ITPR1
GGCX SLC37A1 RSPH1 PRDX5 KRTAP9-7 EAF1 VRTN ABCD4 PRICKLE4 CYBA KRTAP5-1 STRBP CYP2E1 DUSP13A POU3F2 EIF4EBP1 CST8 SH3BP2 PIGG ZNF721 ZDHHC21 RIOX2 HOXA7 CLDN5 ACER2
DOCK10 MARS2 RNF182 CBLN3 NLGN2 CPXM2 HSF5 RTP5 CAPNS1 MAFG ZNF667 ZNF844 FUT3 HAUS4 IGFBPL1 MANEAL LRPAP1 KRTAP9-3 ZNF74 CNTN1 SLC4A11 NEGR1 SLCO6A1 TRNAU1AP FAM89B
FUCA2 DOK4 SLC38A3 ORM1 PLEKHA2 TGDS KCNE4 SPAG8 TBC1D3K ELOVL5 ALDH1B1 SMIM7 CD209 GCFC2 ASMTL ACAD10 C6orf89 RPIA ENGASE SNX19 BAG6 LHX2 ZNF223 ZNF480 HBA1
MCM6 P2RY4 RIPK2 LHX1 LINGO2 WDR38 SYNRG HSD3B7 MBD3L3 INSIG1 IGLL1 OLFM3 PPP1R9B GALK1 FAM120B NID2 PARP10 TPSD1 INTS15 CAPN12 ZNF814 PSMG2 SPIRE1 PTPN22 COQ8A
SLC27A6 BARHL2 RAB2B PRDM8 ANAPC4 ANLN CARD16 MRPL14 PGLYRP1 EIF5AL1 HPCAL4 FANCL AZIN2 KCNF1 SMIM10L1 TAS2R14 ZNF503 DHFR SLC35G2 STRIP2 VSTM2L ATP6V1E2 ZBTB1 USF1 FRAT2
SPATA31F1 SLC35H1 BATF3 SLC4A1 CRK FAM3C SULF2 SDR42E1 HOMER2 BTBD10 BCL6 CIAO1 TMEM127 RIPK4 KRT27 SCAP ENPP5 SSNA1 B3GALT6 GID4 SAR1A SLC47A2 SERPINE2 MAT1A ARHGAP39
SLC39A2 DTWD2 CD3D S100A6 THEM6 DUOX1 GADD45G FGD4 IRF2BPL DCAF1 EIF4A3 ARHGAP30 NPHS1 FOXI2 CCDC7 ASPNAT PIK3R1 CLTC OR4F17 DERL3 MYO6 STRN PRDM15 TET3 PHYHIPL
ECI1 F8A3 BEST4 MAPKAP1 SNX16 SPANXA2 LTK EMX2 ANKRD9 ZNF628 CS LDOC1 CLCN6 RAB23 FKBP10 P3H4 LIPK ARID3A VPS13C RDH13 CERS1 RAB43 UCN ARMCX5-GPRASP2 BCLAF1
INO80D RTF2 TAF8 SAMD14 POF1B CHIC2 LRRC32 SLC27A2 SLC16A1 OR9K2 CHRAC1 CTSD PRODH VAX1 GRK7 CANX ARL17B VCL B3GNT9 RSPO3 GPATCH2L ZEB2 NEDD4 LPCAT1 SLC30A3
MAMDC2 NLRC5 MYL7 ISL2 FUT2 TGIF2-RAB5IF RBMS1 TRPV3 PROSER2 CCNF CEACAM16 KMT2A STX1A SLC16A2 PIAS4 PTK2B FAM237B MAP4K2 RFNG OCM2 ROGDI GTF2B ZNF775 RHOA NXNL2
RUNDC3A GZF1 NBPF4 H2AB1 MCOLN3 MAX PRPF18 TSGA10IP PPIH GPR26 SNAI1 BRDT CACNA1B SUPT4H1 LUC7L2 NRP1 ARHGAP17 DBF4 SLC25A40 RBPMS AGPAT3 SYBU CC2D1B GRIN2B ARV1
NLRP4 REXO1 BFSP1 DSTN ABRAXAS2 ITGAE ESYT3 KRTAP5-4 ACOXL ELAC2 COG5 DUS4L-BCAP29 KCTD15 AURKAIP1 GPR137B CDHR3 UTF1 ELMO1 SUSD1 ZBTB7B CAMK1D FSIP1 CDC42BPA AP3B2 MCUR1
ADAMTSL4 VPS35 ORC6 CFAP100 ITIH6 RAB11FIP3 PPTC7 CKM ABHD15 USH1C MBD5 TTK MAGEB6 DPP4 SYTL3 OPRD1 ORC4 KRT72 ALPG PRAM1 ETHE1 INSYN1 ADAMTS2 GPR3 HOXC13
GSN SREK1IP1 ZNF7 NME1-NME2 TMEM106B SMPDL3B TKFC MYO15A CNGA4 FHIP1B DDX3X CRYGD GPR68 SPOUT1 STXBP6 MTERF2 SLC25A21 EVA1B GPC2 STAG3 YWHAZ SFR1 TSSK3 SEC24B PGM2
JAKMIP1 ULBP1 CCL24 SPTBN5 SSMEM1 KRTAP9-2 UFC1 DEPDC1B PRSS3 SMIM15 PKD1L1 KRTAP9-1 GATA2 AFG2A MAGEA12 CSAG1 TAF11L6 TAF11L3 TAF11L4 FBXL18 RSAD2 DOCK9 TBC1D28 UACA RAP2B
TUBA1B ALOX15 SH2B2 DGCR2 CD164 POLR2L SLC4A7 CKAP4 AMIGO3 CLDN3 SYCE1 SPRN IRX1 ATP1A2 TRIM35 MCF2L BAIAP2L2 KRTAP12-2 MS4A12 KIF21B AAGAB STX1B KCNIP2 TARP ZNF593OS
GSTZ1 WFS1 GIMAP5 TYK2 TSPAN1 TFR2 ZNF761 GCAT CPNE2 TMEM8B PRAP1 HRAS TRAM1L1 CD2BP2 SPAG9 PEX11B IGLL5 POTEI SEMA3F EML3 SPIDR EN1 SPTBN1 VPS26A RPS19BP1
CLCF1 SOX15 GNG10 CALML6 DCC ATXN7L1 MOGAT2 NRSN1 LAMA4 CENPU CHN1 PHETA1 HPRT1 FGFR4 TMBIM4 KRT83 EPC1 KIAA0825 TEDDM1 ZNF441 MECP2 DLX4 TMEM163 KPNB1 SLC1A3
CERS6 WFIKKN2 PM20D1 CCNE1 KRABD2 SP8 GLYAT GKN1 PLD6 KCNH2 USP32 BCAS1 PHIP CFAP61 ATG4B THAP4 TDRD12 USP54 FCRLB SLTM LGALS12 SLC66A2 PHACTR2 NTPCR ACVR2A
SLC45A3 PACC1 EXOSC5 LCE1B RAP1GAP PSMD13 SIRT3 TSPAN4 SIM2 RAB6A RAPGEF2 TLCD3A ANKRD30A KLF16 TMEM150A MMGT1 GATA3 MIER1 DNAI4 PHGDH KIF16B PSMB1 CT45A7 SEC31B PTS
FLNB HCST H2BC21 SRGAP2 AMN1 CCDC85B LIMD2 ERCC3 TRIR MTPN EIF3CL RNF24 FEV HLA-DRB3 MYCL CNIH1 PWWP2B RNF223 COLEC11 JAK1 ZNF616 FANCA HID1 CNOT3 INSIG2
CIMAP3 TFCP2 ECD SKOR1 KRT85 SEC14L2 KRT15 SNRPA1 ZNF703 ADAM19 SIRPB2 LRIG1 SOX12 ELFN2 CARM1 ZBED1 DHRSX RPL37 ECHS1 ADI1 CA8 GRAMD1B PRR32 CCDC197 RNF150
SPATA32 SSH3 ARF4 RPGRIP1L OTOG APOB UTRN REXO2 IL15 CELA2A NETO2 MEGF6 ODAD1 PRKAB2 E2F1 GRK5 ACTR2 ANAPC7 BCKDK ESX1 POLR2J3 SLC35G5 MOCS2 RAD9A SEPTIN9
HCAR3 VPS33A PRR7 TESC LRRC14 RECQL4 ERGIC2 MARCHF3 NHLRC3 LAMP5 CENPVL2 NMUR1 LITAF THSD7A SENP1 CDIP1 AMH IL31 UBAC2 TMEM230 AVPR1A CCDC88C WT1 CYP2A6 HCN4
PRDX3 KLHL1 TACR1 IGF2BP3 SOX30 TSNAX TMEM179 COXFA4L2 SRARP PHF19 KIAA0319L NCDN ALAD PHRF1 ARTN NOX3 MTFR1 STXBP2 MRPL37 PLA2G2C SNRPG TEX12 EIF3H GNAT1 ZNF625
TSPY10 INSM2 GUCA2A NR2C2AP WFDC5 RIGI BLOC1S3 CBX3 CORO2B RHOT1 ZPR1 PTGDR2 POLD1 DCUN1D3 MSRB1 BTN3A3 RANBP9 D2HGDH TREML1 PIGF CENPS-CORT SPAG7 KIF6 BPIFB2 HCN2
DIRAS2 NCSTN COPA GOLGA6L2 LGALS3BP GFUS PLSCR1 ZNF525 GJD2 GPT BTBD9 CNOT1 CPSF4L ZNF394 ZNF649 LYN WDR24 TMEM272 KLHL30 MGST3 GAK GPAT3 CDKN2D SLC6A15 NAT8
GUCY1A2 EPHA5 CFHR3 USP3 TRAP1 CMTM5 DLL4 MCAT OLFML1 FAM3A KCNC2 ENTPD8 ADM PNKP LAMTOR1 TOMT MAP3K9 CALR LCNL1 ASB13 NTF3 KRTAP27-1 IGFL4 VWA5B2 RPS6
WHRN MMS22L ITGB3BP NPY UBA52 ZSCAN10 METAP2 C2CD4C TENT4A PDIK1L FTCDNL1 ECRG4 SPATA31A3 MKRN2 FOXN1 BCAT2 PRKCB XRN1 TRIM4 RNF167 CGREF1 RASL10A ZC3H12B MRPL38 CLIP4
TLR1 LASP1NB GZMM PRR5-ARHGAP8 GPATCH4 DNMT3L SLC5A3 DUOX2 SLC22A2 LNX1 H3-7 TTC4 FLVCR2 PRDM16 ACSL4 CEACAM19 DUOXA1 SHISA2 ZNF473 YRDC POLR2K IQANK1 ZBTB6 IRF7 CYTH3
CNMD ASAH2 DCPS SPAG11B TMEM132B TNFAIP1 IFT20 SLC25A37 LXN SNAPC5 OGDH IQCK LIPT1 TSGA10 CCER1 PGPEP1L SHCBP1L NUDT3 KLHDC7B TOX2 HDHD3 TAFA2 PODNL1 NUDCD1 CREB3L4
RASSF1 ALDOC APLF PELP1 TNFRSF10D USP30 SLC38A10 CSMD1 TECPR2 CINP IL15RA CUL4A SPINDOC TGFA PHF10 CXCL14 CXCL2 CYB5R3 LTF TSPAN9 FBXO10 TRAF3IP2 MBTD1 WWOX ACTR1B
ZNF132 RFX3 PTGER2 FTCD PPP1R14B GPRC5C TCF3 NBDY ARMC9 TCL1A AP3S2 CADPS2 FBXO5 PRMT1 ADAR WDR20 SGTA SHISAL2B MCOLN2 TCF25 CCDC62 TNR ZNF707 TNPO3 VPS26B
ADGRF3 MCTP2 MND1 CFAP119 PLET1 INCENP CORO1B UBE2J2 PCCA LATS2 DFFA UPK1A PCDH12 RNF38 WAPL POLR2H TAC3 FASTKD3 LARS2 GCM2 PKD2L1 MRPS22 PARS2 HSPA12B RPS12

Link: https://jaspar.elixir.no/matrix/MA1934.2
